Cell type: Lymphocyte, Spleen
Species: Mus musculus
Database: CellMarker 2.0
Cell Ontology: CL:0000542
Papers: Transcriptional Heterogeneity and Lineage Commitment in Myeloid Progenitors. Cell 2015 (PMID 26627738)
Tissue: Spleen
Condition: normal

Marker genes (3):
- Klrb1c (killer cell lectin-like receptor subfamily B member 1C): reported as NK1.1; experiment (PMID 26627738)
- Cd19 (CD19 antigen): experiment (PMID 26627738)
- Cd3e (CD3 antigen, epsilon polypeptide): reported as CD3; experiment (PMID 26627738)
